Organism: Mus musculus
Source: Mouse Genome Informatics, Mammalian Phenotype annotations of single-gene genotypes

Genes whose perturbation gives this phenotype (9):
- b2b2736Clo: b2b2736Clo/b2b2736Clo
- Bmpr2 (bone morphogenetic protein receptor type 2): Bmpr2<b2b2556Clo>/Bmpr2<b2b2556Clo>
- Lrp2 (low density lipoprotein receptor-related protein 2): Lrp2<b2b1625.2Clo>/Lrp2<b2b1625.2Clo>
- b2b2736.2Clo: b2b2736.2Clo/b2b2736.2Clo
- b2b1879Clo: b2b1879Clo/b2b1879Clo
- Tbc1d32 (TBC1 domain family, member 32): Tbc1d32<b2b2596Clo>/Tbc1d32<b2b2596Clo>
- b2b1625Clo: b2b1625Clo/b2b1625Clo
- Snx17 (sorting nexin 17): Snx17<b2b1625.1Clo>/Snx17<b2b1625.1Clo>
- Plxnd1 (plexin D1): Plxnd1<b2b553Clo>/Plxnd1<b2b553Clo>

Phenotype: persistent truncus arteriosus type i
complete failure of the common arterial trunk opening out of both ventricles to divide into the aorta and pulmonary artery during development; type i is characterized by origin of a single pulmonary trunk from the left lateral aspect of the common trunk, with branching of the left and right pulmonary arteries from the pulmonary trunk
Identifier: MP:0011661
Synonyms: PTA, type I
Parent terms: is a persistent truncus arteriosus
